Organism: Drosophila melanogaster
Source: GTRD 18.06
Method: at least one ChIP-seq meta-cluster of the factor in the promoter, -1000 to +100 bp from the transcription start site

Bound genes (2811):
Nct, CG8319, eIF3a, CG32161, BCAS2, mRpL10, mRpL11, cue, MICAL-like, Csl4, brk, CG6415, CG10165, M6, Ccs, prage, lncRNA:CR30055, CG8010, snoRNA:Me28S-G2173, bark, mri, CG32276, CG3085, MFS15, ND-ASHI,
tud, Liprin-gamma, Sodh2, Hacl, CSN5, bru2, CG42699, Hmu, CG2003, CG31145, mus312, rux, PKD, Hs2st, Mnt, CG32267, CG34231, shn, CG3511, Nf-YA, CG15237, Cdk4, RpL3, Stt3A, LTV1,
Lkb1, InR, Amun, SA1, Pgi, CG14286, Nelf-A, Dlc90F, CG6231, CG13887, Tfb4, corolla, ND-42, CG3744, MED7, lncRNA:CR44103, CG17746, retm, hyx, Fbxo42, Wdr59, Cmpk, MBD-like, Neurochondrin, Usp20-33,
Polr2J, l(2)05714, RpL13, CG4022, CG8249, GMF, Abp1, bs, gprs, CG1227, sut1, MRP, CG31789, PIG-C, WRNexo, Naus, CG10077, CG11807, CCT3, lncRNA:CR45444, CR31032, elgi, snoRNA:Or-CD11b, CG18480, sax,
ninaG, Rme-8, CG8841, fs(2)ltoPP43, Grip71, CG10214, CG2063, Rox8, nord, CG3788, Gmppb, Pdss2, CG5793, lncRNA:CR44503, CG13807, Ptpa, asRNA:CR44169, CG14414, Nle, CG12299, Bgb, CG4829, Lon, Samuel, Atg8a,
nebu, CG6550, bic, BORCS6, CG2698, CG18278, Klc, Rtc1, CG2211, orb, CG5116, CG13334, Dic1, Cdc16, Kpc1, X11Lbeta, Ing5, svr, SF2, CG12499, Zcchc7, FBgn0035987, CG13096, Pat1, CG1105,
Stt3B, ben, Cnep1r2, CG5439, ABCB7, CG34376, CG4497, Cyp317a1, Ubr1, CG12301, CG4286, CG17202, asRNA:CR45538, CG11444, snama, CNT2, RpS6, crp, fw, CG33514, FBgn0040813, CG1523, faf, Tmx3, CG32115,
yps, smg, CR33222, Ttc19, Vps52, CG10338, CG13921, IntS9, Mob2, Kah, CG5515, Ote, Naxd, Rga, aPKC, FBgn0010812, GlyT, Sfxn1-3, CG13689, dlg1, CG17327, idc, FBgn0265180, CG13850, FBgn0036660,
CG46339, CG12868, CG7601, CG8360, CG11655, Rpp14a, tai, CG13339, CG3529, Pomp, Vrp1, EMC1, Mnat9, CG42588, CG34228, RpL10, Hmbs, pyx, CG32022, Dph1, CG13876, Chchd2, CG5946, Mic26-27, CG32452,
stnB, milt, mRpL54, lncRNA:CR44339, FBgn0265191, vnc, lncRNA:CR45433, asRNA:CR44962, Polr1F, EloB, Apoltp, CG9427, HUWE1, bigmax, Vinc, CG2186, spi, ACOX1, stc, CG18178, Mkp, pod1, CG17977, PNPase, CG10584,
Dnz1, CG42331, HBS1, HP1b, dikar, RpS27, CG6664, CG7950, CG2685, E23, Ggamma1, CG14285, FBgn0086031, Rrp1, CG34250, Madm, ERR, CG34038, mtd, CG18476, CG5902, CG2100, spel1, FBgn0032361, AGO1,
spidey, CG5498, Pfrx, lncRNA:CR43399, Prp31, CG1275, CG7322, CG33169, CG6769, Rs1, SCCRO, lncRNA:CR33218, asRNA:CR44429, Hmt4-20, snRNA:U6:96Ac, CG5335, CG7130, FBgn0086047, GramD1B, CG33155, Srp14, Liprin-beta, Eno, frj, lin-52,
stops, Art8, SNRPG, Pop2, CG8419, kek4, Bro, tRNA:His-GTG-1-3, myd, SuUR, CG34384, CG12081, east, cact, CG3165, FBgn0028336, CG15141, CG10139, sgg, conv, Unr, Muted, lncRNA:CR43287, CG9795, Zfrp8,
CG32590, ssx, unc-5, Dci, CG32176, goe, asRNA:CR45908, CG8892, B4, MYPT-75D, CG15431, twz, His2Av, CG4098, CG5171, CG11710, lncRNA:CR44986, CG43293, CG42233, CG15784, Nlp, Mks1, Top3beta, pdgy, Non1,
CG5758, Lac, tacc, e(r), Aptx, CG6686, pths, Spn42Db, CG15894, CG31381, Dh31-R, CG17597, 5-HT2B, Osi24, mir-275, krz, Elp4, sr, CG42700, Chd1, U4-U6-60K, Nubp2, CG3163, RpS28b, sturkopf,
CG4467, eIF3c, pigs, GPHR, Ythdf, mthl1, Spn88Eb, Gli, Sry-delta, Spec2, CG2993, TM9SF3, CG30411, Cdc5, Psf3, Gapdh2, Uba1, 128up, CG2931, spri, Setx, CG42382, pns, Arl5, Spc25,
dod, CG13088, CG31729, CG8353, Vps51, Kmn2, LRP1, brun, RpS29, CG31650, Trmt61, ND-SGDH, pck, mdy, CG5554, Acsf2, mRpL28, brwl, CG46311, spict, Sfmbt, RpL36A, ph-p, CG8067, MME1,
Snx3, snoRNA:Me28S-A3407a, Ca-alpha1T, CG14339, bun, Mpp6, CG42381, Inx7, Ubi-p63E, FBgn0035416, sls, mir-2496, raptor, CG2617, MESK2, csw, Trm7-32, CG33229, CG18661, Usp5, CG3702, Ankle2, atms, snoRNA:Or-CD11a, Sms,
Brca2, CG10274, Polr3F, Drep4, tamo, Mkp3, eRF1, Coq4, CG1607, CR42875, tRNA:His-GTG-1-2, MED27, Ran, CG4496, P5cr, CG11523, Cdk8, CG4101, Art1, CG2889, Sptr, sm, lncRNA:CR43963, mrt, Hmg-2,
Atu, tRNA:Cys-GCA-1-3, pch2, cuff, Nup37, CG32264, CG17075, Rpn6, Meltrin, CG30122, Ssb-c31a, Ars2, Dgp-1, CG31957, CG10433, POLDIP2, CG31125, rept, yip2, CngA, Syx16, Xpd, RpL35A, alphaCOP, CG18622,
RIOK1, CG12702, Ent2, Deaf1, CG7246, CG11857, Hel25E, CG3281, Ac13E, Ddx1, CG11110, RpS4, Zn72D, CG7739, zf30C, FBgn0050456, CycK, Oatp74D, Abl, CG15082, Jupiter, CG10681, Mvb12, Hrb98DE, CG15343,
CG43367, lute, tilB, Tsp29Fb, CG6178, mgr, Fsn, mir-4981, Galk, Cnx99A, hwt, ctp, CG7330, CG16787, CG11263, Rtel1, CG10738, CG10324, sw, CG30159, Helz, CG4592, RhoGAP93B, CG6428, moon,
r2d2, CG42455, AspRS, RpS5a, CG13933, CG3630, CG10147, Coop, Gp150, sbm, FBgn0033465, CG14683, peng, CG9498, CG15701, IntS6, lncRNA:CR44127, asRNA:CR46082, vsg, ebi, bai, lncRNA:Hsromega, PGRP-LF, MICU3, dpr20,
Drip, indra, CG33116, Gyc76C, ATPsynE, CG34288, Rich, tub, Hsp26, Coq3, CG2921, mir-995, FBgn0265193, Rsbp15, spoon, slmb, Nsun2, GlcAT-S, Ank2, CG5390, LeuRS-m, CG9992, snoRNA:Me28S-G3255a, Ctr9, CG4291,
Vps60, RpS16, CG31908, CG7656, RpS10b, SP2353, Fs(2)Ket, Aven, CG12379, tRNA:Glu-TTC-1-4, fs(1)N, Tbc1d22, CG10555, Kif3C, CG34213, Tango2, CG13954, CG10418, FAM21, CG9727, eIF4EHP, MESR3, MTF-1, lncRNA:CR42794, snoRNA:Me18S-C1096,
CG3632, Idh3g, Idi, Tpi, capu, CG2926, TM9SF2, CG31917, dpr14, Cht11, CkIalpha, CG9044, tRNA:Asp-GTC-1-4, cm, RpL29, U2af50, CG42784, snoRNA:2R:9445410, CG8617, CG8526, Fdx1, Mtpbeta, DCTN6-p27, betaTub56D, Atx2,
Pu, Art3, RPA1, Cerk, CG1907, COX8, CG15096, FBgn0050497, RpL22, CG7600, Polr2C, lncRNA:CR43144, toc, CG8176, asRNA:CR44892, CG5114, Gbs-76A, app, Sgt, Noc1, tRNA:Lys-CTT-1-12, Dpit47, CG13018, CG9922, CG5645,
CG3625, HDAC3, tmod, Rdh1, Reck, wdb, RpS14b, Lar, Fem-1, TRAM, asRNA:CR44031, CG7627, Ercc1, mEFTu2, Orct, asRNA:CR42254, Fancm, RpL35, JMJD6, mRpL37, Srlp, CG11035, CG34140, g, CG1943,
CG46308, Ctf4, lncRNA:CR44828, SamDC, Sec20, Df31, p53, CG34200, Tnpo, Mitofilin, Jheh1, CG9948, GIIIspla2, Tfb5, CG3348, CG7881, CG45100, Brf, CG10237, gish, chm, Bulli, PyK, mRpS10, PIG-A,
Lk6, Nedd8, MFS10, CG9849, SERCA, rb, ball, Bap60, Adck1, snoRNA:Me18S-A425, Phf5a, CG34056, olf186-M, lncRNA:CR44985, IntS8, CG17145, sofe, CG11975, Vha16-1, pelo, Galphas, CG32982, CG13101, CG17646, papi,
t-cup, CG1236, cav, Nrx-1, ATPsynB, RpL40, CG4313, lark, GCS2beta, lncRNA:CR44966, Pal2, lncRNA:CR43301, CG11964, Dsp1, CG12316, MagR, shot, lncRNA:CR31840, lolal, CG9003, lqfR, pasi1, Ras85D, dhd, Mcm5,
CG14615, lncRNA:CR44619, dl, Pif1B, c(3)G, EMC6, hppy, mRpL47, aph-1, Tapdelta, Rrp6, Cds, Golgin245, Reph, hdm, SkpA, osi, Tmem18, pnut, Ns4, Nuak, Sply, CG34447, CG4645, Cyp1,
CG5805, Ufd4, wgn, Mgstl, CHMP2B, CG13566, cag, CG44838, Rb97D, asRNA:CR46262, CG4968, Alp12, Arp3, tyf, rdx, CG5065, Claspin, Rtca, CG15390, CG33331, fkh, loj, RpS30, cu, FBgn0259700,
CG32625, cnc, PolG2, SMSr, CG9628, cmet, CG9586, CG3860, CG32075, Tob, CG9522, Pisd, uri, eIF3m, CG17260, GILT2, MAPk-Ak2, Mo25, POSH, vri, CG17778, Sf3b6, smid, CkIIbeta, CG15118,
Uhg4, Su(var)205, Rcd5, Vps50, Ripalpha, Orco, Reps, prod, CG1662, CanB, senju, Nplp1, Arp5, Hsp83, dsd, CG3386, CG3638, Atat, bowl, Atg6, Nmnat, Alh, CG7220, Patsas, Non2,
Cog6, RluA-1, p38a, Dhps, CG6282, gw, Nt5a, CG5096, CG44569, PHDP, CG5112, CG32280, Rad60, PIG-F, CG32196, CG9215, CG8814, snoRNA:Or-aca2, CG1971, mRpL21, Ccm3, RIC-3, hfw, PTPMT1, PIG-K,
IntS11, FBgn0263740, CG17028, Irbp, CG42394, CG9743, p115, CG11695, Mical, Cht7, Ubr3, sti, CG32017, Prosalpha5, GC, l(2)k05819, Regnase-1, AsnRS, CG15172, DnaJ-H, Tollo, psq, CG1309, chif, Alg1,
Nadk1a, DPCoAC, Imp, DCTN3-p24, eIF5B, Cdk2, mir-966, Sema1a, Tsp42El, Srp54k, Ubc2, Sac1, l(3)04053, snoRNA:Me18S-A469, P5cr-2, Sod2, Hr96, SMC2, l(2)34Fd, CG4887, fliI, Fpgs1, CG12321, CG10962, CG31886,
PIG-U, l(1)G0320, CG13038, CG8320, CG8149, IntS10, Gdap2, AdamTS-B, Mad, CG11267, RhoGAP19D, Cdk12, CG5986, Cap-H2, Rrp40, CG4860, CG46309, CCHa1-R, Hakai, Karl, CG5835, Pngl, CG34126, Sgf29, X11L,
rdgA, CG11755, alien, dUTPase, AIMP1, l(3)05822, asRNA:CR44984, CG8389, CG3698, CG14971, modSP, Glo1, mthl5, CG42488, ecd, Prip, CG10435, Wdr24, Kua, NAT1, pita, edl, Cow, lncRNA:CR44392, ph-d,
sub, Atf3, Gclm, Gart, CG1965, LSm1, gb, eIF1A, CG5989, Nup62, hrg, Rab8, RhoGAP71E, Tsp3A, CG3437, Nop17l, trbd, pins, Rheb, MED17, CG43102, Vps45, frtz, CG4440, uno,
Daao1, scny, CG18809, Mtch, eIF1, CG1635, CG8372, NC2alpha, CG14314, CG10353, Sox14, Chd64, CG7120, Mp, ND-MNLL, RhoGAP68F, EMRE, Su(var)2-HP2, CG5861, CG11089, slv, Gr32a, Tailor, Eogt, CG11839,
rho-7, CtsB, asRNA:CR45827, eIF6, CG10565, CG5910, Sidpn, CG4619, UbcE2M, CG9706, CG7920, CG1620, Fs, CG42837, EloA, CG7728, Psa, CG46280, tutl, spas, Alg3, CG42353, PGAP5, mbc, asRNA:CR43481,
ttm50, CG11456, lncRNA:CR45693, Rph, Drat, Cpsf6, TfIIS, CG30414, CG13919, kud, G9a, CG4294, rush, CG6204, dgt4, Pdp, Klp3A, CG7518, CG42526, CG15120, Mrtf, Bub3, CG14715, CG15011, asRNA:CR45108,
Reg-5, Polr2B, Herp, asRNA:CR45481, CG32767, Droj2, Dera, CG1233, CG15653, CG44001, Cbs, CG10638, Cchl, CG8778, Obp99b, CG17078, snoRNA:Me28S-U2134b, pip, CCT7, Fhos, SrpRbeta, Caf1-180, VhaM9.7-c, beag, Setd3,
Svil, CG7632, Galphai, CG1785, CG2540, lin, PH4alphaSG2, Rpe, CG6051, CG7148, CG33695, Eip63E, CG17726, puml, JMJD7, CG2611, Syx5, Pgm1, CG17249, HSPC300, CG2681, mus301, Elys, SelT, CG13295,
prd1, Rpt5, Nepl8, Traf6, Syn2, Nop56, CG7768, tefu, CG5746, CG15771, tou, nAChRalpha7, IleRS, EMC3, AP-1mu, CG45064, rtet, Cip4, Vps29, FBgn0036999, CG1602, NK7.1, CG6005, Lam, Gs2,
CG1416, RpL27, mei-P22, Taf8, CG33493, mys, Rpp20, CG10194, CG3552, CG32808, PIG-L, Sin3A, CG10068, cnir, Targ3, Kdm4B, Chro, Src64B, CG12402, Neurl4, magu, Mppe, CAP, CG7849, Ino80,
CG7744, SLC5A11, RhoBTB, gukh, snoRNA:U49:66Db, par-6, oxt, skd, CG7369, CG42391, FBgn0052226, CG12643, CG8004, CG13016, Pde8, CG4360, CG14207, EndoB, lncRNA:CR45321, SAK, lncRNA:CR46061, CG7810, CG18094, CG4839, C1GalTA,
FBgn0263755, cora, CG6454, Hat1, CCT8, CG31407, l(3)73Ah, CG9393, Alp1, beta4GalNAcTB, Ide, Sirt1, pad, Msr-110, CG6693, Smg5, CG2246, tRNA:Ala-AGC-2-8, bon, Ski6, frc, mthl2, Pex10, CG15803, PolA1,
CG14079, FucTB, Sin1, glo, Tsp42Er, Arfrp1, Fmr1, Dpm2, APP-BP1, viaf, lncRNA:CR44684, vir, CG11686, CG15525, ND-MWFE, RabGGTb, CG45101, CG3746, CG6511, PIG-M, RpL11, lncRNA:CR42657, CG18508, CG14174, PIG-Q,
CG7386, Gnpat, CG2915, Cpr, CG7208, THG, stau, CG13692, lncRNA:CR45627, Agxt, BCL7-like, CG34310, MED31, Zdhhc8, cana, FBgn0033356, snoRNA:Or-CD11c, elav, XNP, Tpst, CG13384, GatC, bves, lncRNA:roX1, Tgi,
mbl, CG7458, Srp54, Ppt1, Ziz, Or9a, jagn, CG6345, INPP5E, Rab27, BckdhA, CG3009, CG31224, CG11723, Naa80, Tap42, Pus1, CG13605, Pex16, CG8490, CG2519, pkaap, anox, Hem, RanBP3,
prtp, CG3909, Ice1, Hsepi, Cyp6u1, CG8613, neb, Fmo-1, D2hgdh, CG17574, CG10947, RNaseZ, Ptpmeg2, CG9921, for, CG11593, lncRNA:CR45660, Rtf1, Polr3H, AP-1sigma, lncRNA:CR43126, ND-51, CG15097, Shc, mrva,
CG8728, Zip48C, Cox17, Fpps, Tsp42Eq, Ype, ZnT77C, RpL17, Tfb1, RabGGTa, CG17625, dlp, stwl, hay, coro, CG4049, CG14882, CG31550, CG10804, TppII, CG17385, CG8187, Or88a, Cat, Pex13,
Miro, CG42232, CG5776, l(2)k09848, CheA56a, snoRNA:M, CG9302, CG3626, CG9356, CG4927, mir-982, Nepl19, Hs3st-A, daed, Plod, mRpL24, tinc, Treh, Fkbp12, CG1354, emc, RpLP0-like, Karybeta3, Rabex-5, CG8202,
Ac78C, Capr, step, Apc2, sds22, CG14671, tRNA:Asp-GTC-1-6, CG2614, gro, CG8788, CG9231, SH3PX1, CG6333, DNaseII, Taf2, Fmo-2, CG11378, Spt6, ACC, pr, Oatp30B, Acyp2, snoRNA:Psi18S-1347a, Msh6, hmw,
Rlip, CG44194, lncRNA:CR46085, CG9265, org-1, beta-PheRS, Pfdn6, CG12194, gammaTub23C, Unc50, lncRNA:CR45187, CG43347, lncRNA:CR44761, CG18549, 140up, E2f2, tRNA:Leu-TAA-2-1, Argk1, ATP6AP2, klar, Mal-A5, CG34404, COX7B, CG5815, Nf-YC,
clu, FBgn0266441, Mtl, Tmem63, Arl1, Ccz1, rdgBbeta, CG10809, PolrMT, amon, CG30457, CG42542, scaRNA:MeU1b-A234, CG42268, fray, CBP, numb, Als2, Wdr62, MrgBP, Faf2, lncRNA:CR42862, CG4558, CG1074, CG13896,
CG9853, CG14232, nocte, eIF2Bdelta, CG14650, hec, Srrm1, scaRNA:MeU5-C46, mRpS24, Ir60e, Ace, CG7099, cno, COX6B, lncRNA:CR44589, Mtap, Noa36, Su(var)3-7, Sugb, CG14710, ECSIT, asRNA:CR44340, Tasp1, nsr, Gbs-70E,
Dph4, CG10347, mAcon1, CG3815, Trmt6, lncRNA:CR44895, tws, hpo, mir-303, Elp5, CG7668, CG8032, rdgB, Rbpn-5, barc, CG10413, moody, RasGAP1, Lectin-galC1, snoRNA:Psi28S-2949, MFS18, shi, pont, Seipin, PolE1,
Rab30, Cyp4d1, cnn, caly, lncRNA:CR44810, Proc, Sec61alpha, MCTS1, Polr3E, CG14762, betaggt-I, CG1647, asRNA:CR45928, RpL7, asRNA:CR43243, ed, AMPdeam, Arpc4, Dpy-30L1, lama, CG8135, sgll, sloth2, PAPLA1, CG15043,
CHES-1-like, yin, CAH3, Dpck, Rack1, subdued, Hsp110, CG31460, snoRNA:Me28S-G980, CG7737, Fbw5, asRNA:CR45281, aralar1, CG14434, su(w[a]), CG15111, Cyp6a2, CG42815, mRpL41, Ifrd1, CG4942, Afti, aru, nod, CG10038,
CG13058, tank, Ufsp1, mir-8, TrxT, apt, Prx4, Uvrag, CG5611, Prx6a, CG7183, Snrk, CG10286, N, SLIRP2, CG5823, CalpB, Slu7, CG14230, sqh, Gorab, CG31778, Best1, alphaSnap, Kaz,
cDIP, aurA, HtrA2, CG13742, Megf8, SmydA-8, SdhA, mir-305, PheRS-m, CG15362, Ube3a, Root, snoRNA:Psi28S-2444, CR15345, Sec15, spartin, CG5180, CG12016, Drp1, by, CG3448, Rtnl1, pug, CG31689, CG11885,
mod, rig, CG8034, CG14440, CG7044, Nep7, wac, capt, CG1640, drn, fzr, CG3556, CG5973, CG15445, wech, CG4408, solo, Dap160, BubR1, RpL4, Z600, CG43658, CG11583, CG3434, snoRNA:Irbp-a,
CR45315, CG13806, eco, CG31249, CG15386, Irc, row, OtopLa, mRpS18A, Dad1, msk, Klp31E, MTPAP, CG11858, CG2656, Herc4, CG2816, nmd, CG7394, jar, l(3)87Df, dre4, CG11162, ArfGAP3, CG34417,
FBgn0267912, CG13671, Dbp45A, tRNA:Arg-CCT-1-2, NaCP60E, CG14441, TAF1C-like, l(2)gd1, CG31021, dup, Cyfip, CG7706, SLIRP1, Ets96B, CG13390, Scgbeta, CG12129, CG32318, CG6695, Pax, CG17896, FBgn0266526, CG42524, Gmppa, msi,
gus, l(2)k10201, CG10600, Snx21, RhoGEF4, tral, Pdhb, Ptpmeg, Hsdl2, Glyp, CG31076, Mnn1, Ssl1, egl, CG8301, Tom7, AP-2alpha, l(3)psg2, lncRNA:CR45478, Ufc1, lncRNA:CR45888, Pkc98E, vib, snoRNA:Me28S-A2113, jbug,
Gnpnat, Caper, Hn, GstT4, CG7536, CG13014, Zif, Sc2, Vps36, CG30373, CG34348, CG3609, Dhc64C, CG43273, RpL28, Wdr37, snoRNA:Or-aca5, Fkbp14, Alk, snoRNA:Me28S-U2134a, Hexo2, CG10383, PIG-N, px, imd,
Su(z)12, TfIIA-L, lig, Hph, Mapmodulin, asRNA:CR44390, chn, Spn55B, CG17328, CG14645, sp3, Atg7, asRNA:CR43257, YME1L, CG2961, MED4, Kpc2, CG43295, CG8097, Pgant3, E(z), levy, Usp32, RpLP0, PAN2,
CG13994, temp, xit, Elp6, RpL37-1, Pif1A, Mccc2, CG9776, Arglu1, mal, Dus2, CG10984, sty, shep, CG9775, tRNA:Trp-CCA-2-2, Nelf-E, Ubc6, btsz, Socs16D, CG30010, mTor, snRNP-U1-C, wfs1, disp,
CG32100, Pgant9, FBgn0038639, CG5292, Ire1, Bem46, CG15892, tRNA:Met-CAT-1-1, c(2)M, CG7328, alpha-Catr, ETHR, CG4119, mRpS21, EMC4, CG31368, CG17129, CG7988, Atg4b, mRpS2, FBgn0053199, DIP2, CG34001, Fib, ND-13B,
snoRNA:Me28S-A1666a, BtbVII, CG6928, CG7006, CG14853, Smyd3, CR43670, CG45065, didum, Ric, Sirt6, CG5757, Csp, pippin, Ube4B, l(3)L1231, lncRNA:CR45668, CG7054, IA-2, Men-b, tRNA:Ile-AAT-1-9, l(3)neo38, CG14352, park, CG2794,
CG1998, Sf3a2, RYBP, asRNA:CR45895, CG32573, CG7841, CG5674, Pex1, CG42340, Pep, CG4658, nej, rno, Pal1, Trp1, CG34398, Spn42Dc, CG7218, chb, CG31174, pds5, CG46281, CG44000, Slimp, CG17104,
polo, Got2, Rat1, CG11180, Hsp27, Tmf, Sgf11, CG5355, CG13949, CG3760, CG8323, SCCRO4, RpL32, icln, CG18428, RanGAP, CG7997, amrt, Sf3b1, snoRNA:185, GlcT, CG13185, M1BP, tRNA:Met-CAT-1-2, Uch-L5,
ebd2, CG5535, CG3699, CG9471, Jwa, fl(2)d, Adh, asf1, RagA-B, Sec61beta, tweek, GstE13, CG42336, sni, CG3045, SsRbeta, CG4572, CG5500, bbg, Pglym78, Vps2, CG4911, lncRNA:CR45634, Rlb1, lncRNA:CR44759,
PolZ2, Rpt1, Hcs, CG2200, kraken, Rint1, sloth1, elm, FBgn0259234, PPO3, CG33932, Sptz, lncRNA:CR43951, CG33230, mRpS6, ghi, Hnf4, Fkbp39, CG11151, twin, RhoGDI, M7BP, CG11779, PlexA, Jarid2,
asRNA:CR45682, CG17294, Pex11ab, Gprk2, CG4951, Rcc1, ifc, Irbp18, Mer, btn, anchor, CG15356, Acat1, tko, asl, Ugalt, Mef2, Prx2, snoRNA:Psi28S-1232, Fbxl4, RapGAP1, CG9147, RhoGEF2, ReepA, VhaM9.7-b,
l(2)37Cb, bgcn, tun, CG32448, Idh3b, CG42724, ASPP, Taf4, FBgn0262511, CG18128, asRNA:CR45008, Sar1, ND-B22, fs(1)h, tRNA:Gly-GCC-1-3, Pde6, Nup98-96, rgn, Lpt, CG12096, Rab39, CG9902, CG3902, dnc, del,
mRpL4, CG11970, Act5C, kipf, CG31431, CG9467, p, Taf7, RpL26, Ids, Atg18a, Cpsf100, snoRNA:Psi28S-1153, Hrd3, ZnT86D, Sec3, Cog3, CG42512, CG3337, Cnb, D19A, SCOT, Rbf2, CG31122, AOX3,
CG14636, Uba2, CG31176, ValRS, Sur-8, CG9641, Hsc70-4, Tip60, CG5510, BBIP1, Ptp61F, CG11170, CG43191, CG14860, tRNA:Tyr-GTA-1-7, Hasp, Larp7, FBgn0026370, asRNA:CR43470, Vps39, Sk2, S6KL, CG11191, CG1271, Usp12-46,
Nrt, or, CG2126, Rpn5, CG1812, RpL13A, CG42379, CG2712, CG5281, Mec2, Uba4, Hsp22, alphaTub84B, CG12480, CG11504, Hap40, dpa, RpS27A, CG4612, CG3253, Ns2, CG42360, CG42371, mars, CG12099,
lncRNA:CR44149, Vha16-5, Myo95E, fsd, CG10336, CIA30, Vha68-1, CG3038, Hsc70-5, mRpL53, jigr1, mRpL50, l(2)k14505, mRpL34, Acn, FBgn0264816, CG16812, CG4297, CG14100, Pdrg1, CG31638, lgs, CG1142, l(2)k09913, CG3104,
mRpL1, rdog, Ldh, CG7789, Nup160, Syt14, CG14483, asRNA:CR45341, CG2321, Etfb, La, HisCl1, CG1827, CG3652, FBgn0285962, ATP7, Rev1, Sf3a1, fbl, Rbbp5, Mrm2, Agps, SK, CG2680, nkd,
CG13551, CG42361, Phyhd1, wuho, sick, muskelin, CG1888, CG2924, mRpL20, CG14322, ced-6, NHP2, Galphaq, CG3342, CG8043, Adhr, Mst36Fa, brat, Asciz, Hacd2, sff, mRpL42, CG12093, Aps, nxf4,
Bug22, Ctl2, Polr2H, heca, Sqor, MEP-1, TfIIA-S, CHOp24, lncRNA:CR45678, Tomosyn, gwl, Arp8, uncNacbeta, PCNA2, CG3032, blw, armi, Set, Irp-1A, CG4743, CG9705, CG9166, Amacr, CstF64, Dp1,
RpL30, CG10747, Rbsn-5, ScpX, CG11882, CG7379, CG34195, HmgZ, CG13085, ND-20, Lamtor3, Tep2, Toll-7, CG10098, CG14757, asRNA:CR43463, CG45089, tth, tum, snoRNA:229, CG9330, CG33792, Cbp20, cindr, snoRNA:2R:9445205,
CG5555, Cht8, msl-1, Snap29, mdu, ntc, Uhg1, Pex14, snoRNA:Me28S-G3081a, Boot, CG8420, yem, AANATL7, CG9386, CG3040, SerRS, Lpin, CG32085, CG10467, CG8142, CG8441, sotv, mrn, MED6, swa,
Usp30, CG17292, CG42307, Lmpt, regucalcin, Xe7, CNBP, CG43163, Mfe2, Kdsr, CG12106, CG10602, AsnS, tRNA:Val-TAC-1-1, Dus3, CG4042, Mettl2, Kank, Sdhaf3, dgrn, Charon, fax, meigo, Btk, tRNA:Tyr-GTA-1-8,
CG44286, D19B, smo, eIF2Bbeta, Dhod, Kdm5, CG3420, CG5953, heix, gce, Golgin97, lncRNA:CR32660, CG33170, CG14610, l(3)76BDm, Rgl, lncRNA:CR45643, Dref, CG9890, Ogg1, Mur2B, lncRNA:CR45168, Gk1, bib, CG3587,
CG8188, psidin, CG2930, lncRNA:CR45212, Sec5, Axs, mei-41, CaMKII, Obp83g, grsm, NUCB1, Rep, Dys, Brms1, mRpS23, Nacalpha, mRpL18, PGAP3, Pbp95, ckn, Mkk4, Kdm3, CG6495, Dg, FBgn0259705,
COX5A, wtrw, sea, slx1, p47, CG7878, FBgn0266452, CG8531, CG11309, CG12744, CG32813, if, CG42260, so, mRpL9, Tak1, CG3857, trem, RpL24, snoRNA:U49:66Da, GluProRS, Fibp, unc, CG3071, PRL-1,
CG1792, Ih, CG34163, PDZ-GEF, CG18213, CG42637, Nup93-2, rut, CG9626, htk, IKKbeta, Sys1, CG32687, CG43736, CG13501, HnRNP-K, dco, Icmt, trio, CG5068, CG33995, pen-2, mio, CG3719, CG7943,
rau, Tango14, ais, CG12118, Lamtor5, Epg5, Vha36-1, sky, Ip259, CG18135, Srpk79D, RpL41, CG42788, CG2006, Nup133, lncRNA:CR43704, Efa6, RnrS, CG43345, CG11247, Spn27A, RpS15, CG31922, Mau2, FBgn0259704,
Br140, CG12766, wkd, SMC6, RpS21, eEF1gamma, Mcm2, Arp53D, osp, CG4593, HP4, Sec6, mRpS18B, Zaf1, CG45086, CG10527, Sirt2, sau, Pfas, pll, CG12986, CG6962, CG16974, CG12091, l(2)37Cd,
CG17002, CG5339, Syx7, Alg13, RhoGAP16F, Rfk, Rab1, CG15084, Ravus, BEAF-32, mtgo, PGS1, ave, CG7745, Neb-cGP, CG1463, CG18766, tRNA:Arg-CCT-1-3, CG4199, Nup43, HPS1, FBgn0037010, asrij, RtGEF, Try29F,
spn-A, mts, Nhe3, mir-2493, soti, Snx27, Tbcd, CG3918, da, CG31855, pbl, MED16, lncRNA:CR44651, rdgC, TBC1d7, Enoph, Cap-D2, cyst, CG9399, RhoGAP54D, CG1774, Uros1, CG31875, Plap, Sym,
Pgant1, sle, CG32243, HERC2, Pld3, PAN3, Nopp140, EndoA, Pgant35A, Dpm3, snoRNA:Psi18S-1275, Slbp, Bx42, flw, p24-1, Ranbp21, Aos1, CG5013, CG12236, CG7992, Pgant6, TTLL12, mop, mgl, mrj,
Lint-1, Uba3, CG3732, Upf1, CG34345, CG10931, Keap1, IntS4, CG8209, AcCoAS, Nepl20, CG3588, Wnt6, Dtwd2, Bet3, mRpL35, Lip4, Psf1, CG3817, CG7694, CG30156, Msp300, CG11357, rumi, ArgRS-m,
Zw10, Top2, Rpn2, CG9981, Syx1A, cpo, Cen, CG8298, Ada3, deltaCOP, su(r), whd, bcd, wmd, CG30151, Serinc, CG8079, Rab3GAP1, Top1, Dp, SelG, vas, Pis, Neos, asRNA:CR42871,
Sirt4, asRNA:CR11538, CG30379, vers, CG33332, alc, Ttc1, tRNA:Trp-CCA-2-6, CtsL4, DUBAI, CG12942, CG6073, CG42380, Pfdn5, CG9886, Tsp26A, CG12025, Lap1, CG5846, wrd, vimar, CG4586, mxc, CG6984, CG15365,
Gas41, lncRNA:CR45820, ND-24, Atg2, Usp39, RpL23A, PIG-G, Nep1, TfIIB, RpL34a, PGRP-LB, CG5721, nanos, Hr38, Eip75B, dmt, MED15, CG7115, CG12909, Taz, Sesn, CG17261, CG12935, CG4598, CG5254,
Tnks, mu2, CG15891, CG8306, usp, Nph, DCP2, Atg12, Vps15, PolD2, Polr2F, CG10375, CG31808, Ucp4A, Pez, Oseg6, CG3847, Pfdn2, CG13097, CG3740, DhpD, lncRNA:CR31044, scat, CG13124, CG6674,
DEF8, CG17816, CG14711, jing, CG13585, GstZ2, snoRNA:Psi28S-1175a, l(3)72Dn, mei-S332, CG10479, Hibch, sdk, CG10802, CG1407, CG11601, FBgn0051713, lncRNA:CR43475, RpS3A, Kap3, CG13603, 14-3-3zeta, cer, snRNA:U5:63BC, lost, Rcd2,
Glg1, CG44088, Bhmt, RecQ5, mei-38, superdeath, Doa, CG11275, CG4686, CG2004, Su(P), Phs, CG10694, CG7564, CG13901, tty, P58IPK, Idua, Flo2, beta'COP, e(y)2, lncRNA:CR43256, CG5001, Spred, CG5885,
sta, Fam92, CG14968, CG16721, Mcad, tej, eIF2A, CG42671, Tcs5, CG5098, MetRS, CG30427, fws, CenG1A, CG17221, Sarm, mtSSB, Tep3, CG9662, asRNA:CR45999, CYLD, Hmgs, CG14292, lncRNA:flam, RASSF8,
snoRNA:Psi28S-2648, Ykt6, FBgn0001974, tst, CG7029, MED30, Pih1D1, Rdh, CG32202, CG11248, P5CDh1, GatA, CG6610, Syx17, CG10628, ClpP, pico, CG4707, CG32856, Incenp, CG7300, CG2258, CG5916, CG42245, Tusp,
E(var)3-9, CG1316, CG10026, Lipt1, garz, Shark, Atg17, TH1, sol, schlank, Wdr81, Tsp42Eg, nrv1, CG7896, lace, Rab18, Ip6k, lncRNA:CR43650, lncRNA:CR44784, CG15387, Rnp4F, Sclp, Lipt2, Ciao1, alpha-Man-Ib,
Sou, Moe, CG7806, RpL18, CSN3, CG10660, Hpf1, Nmda1, Gen, FBgn0259822, ms(3)K81, ThrRS, Aef1, Pka-R1, Grx5, stnA, lncRNA:CR44620, CG45061, Ada, lncRNA:CR45010, mRpL51, Vha100-2, CG6770, SoYb, CG30349,
velo, RpL14, Exd2, CG7639, Fcp1, Gga, bbx, stmA, CG5087, Pyroxd1, Tango10, tzn, CG42535, CG4822, wnd, Dysb, veil, CG8036, ssh, Ndf, DAAM, Daxx, snRNA:U1:95Ca, Mon1, lncRNA:CR34335,
Exo84, asRNA:CR44512, inc, Tina-1, ex, Set2, ZnT49B, lncRNA:CR44096, Edem2, Coq7, bys, Asph, Srg3, CG14435, Syx4, His3.3B, CG14965, kibra, ERp44, CG5131, CG7071, Rbp1, Pak, CG10898, CG13926,
CG3919, CG43346, Dph2, brm, CG10366, Vha55, ITP, tin, Papss, Mpcp2, Asator

Factor: CG2120 (uncharacterized protein)
